Organism: Homo sapiens
Source: Enrichr library Enrichr Users Contributed Lists 2020
Set type: gene lists contributed by users
Resource: https://maayanlab.cloud/Enrichr

Genes (36):
- NSF (N-ethylmaleimide sensitive factor, vesicle fusing ATPase)
- MAP2K5 (mitogen-activated protein kinase kinase 5)
- SYTL2 (synaptotagmin like 2)
- PTK2B (protein tyrosine kinase 2 beta)
- IRF6 (interferon regulatory factor 6)
- CKAP2 (cytoskeleton associated protein 2)
- LRRC37A2 (leucine rich repeat containing 37 member A2)
- MS4A6E (membrane spanning 4-domains A6E)
- TRAF3IP3 (TRAF3 interacting protein 3)
- MRPL10 (mitochondrial ribosomal protein L10)
- GPBP1 (GC-rich promoter binding protein 1)
- NARS2 (asparaginyl-tRNA synthetase 2, mitochondrial)
- CDC42SE2 (CDC42 small effector 2)
- UBE2Q1 (ubiquitin conjugating enzyme E2 Q1)
- EPHA1 (EPH receptor A1)
- VHL (von Hippel-Lindau tumor suppressor)
- MRPL2 (mitochondrial ribosomal protein L2)
- FANCD2 (FA complementation group D2)
- LRRC37B (leucine rich repeat containing 37B)
- LRRC37A (leucine rich repeat containing 37A)
- RAPGEF6 (Rap guanine nucleotide exchange factor 6)
- GAB2 (GRB2 associated binding protein 2)
- STK11 (serine/threonine kinase 11)
- MS4A4E (membrane spanning 4-domains A4E)
- SNX11 (sorting nexin 11)
- CRELD1 (CRELD disulfide isomerase 1)
- MS4A4A (membrane spanning 4-domains A4A)
- GAB4 (GRB2 associated binding protein family member 4)
- ACSL6 (acyl-CoA synthetase long chain family member 6)
- MS4A6A (membrane spanning 4-domains A6A)
- MS4A2 (membrane spanning 4-domains A2)
- IL6R (interleukin 6 receptor)
- TRIM35 (tripartite motif containing 35)
- MS4A3 (membrane spanning 4-domains A3)
- PEX6 (peroxisomal biogenesis factor 6)
- LRRC37A3 (leucine rich repeat containing 37 member A3)

Set: Peripheral blood pathogenic
